20460542-SuppTable2
Homo sapiens, Harmonizome dataset GeneSigDB Published Gene Signatures

Study: PMID:20460542
Link: http://genesigdb.org/genesigdb/signaturedetail.jsp?signatureId=20460542-SuppTable2
Set type: PubMedID
Association: gene-PubMedID associations by PubMedID of publication reporting gene signature
Measurement: association by data aggregation

Genes (296):
ZDHHC23, SEC31B, TAGLN, SDCCAG8, MTARC2, SH2B3, DDC, RRP12, SPOCD1, DNMT3A, CCDC191, CDCA7, TTR, PLXND1, COL9A3, RASAL1, CXCR4, NCBP2, STK38L, PLOD2, KCTD15, VIM, FOLR1, GPC1, CEP170,
CCDC14, GAMT, ASIC1, PARL, GMPS, PAQR8, AUTS2, PIGZ, KLHL24, ZC4H2, CDV3, IGF2BP2, GPC4, ANGPTL2, PLCB4, PCDHGA8, NCS1, CSPG4, EGFL8, LARGE2, HMGCS2, G0S2, PHKA2, ASCL2, SLC29A1,
FOXA2, COL12A1, SPRR3, BLVRA, EDN2, ZNF573, HHAT, TRIM8, SLC25A6, CCNL1, TIAM2, ECI2, IGFBP2, DZIP3, ZNF91, PALD1, RAB4A, DVL3, SOD3, PAK2, IGFBP7, COQ8A, NPC1L1, CEMIP2, PHC3,
FZD2, FAHD2A, FGFR3, SEZ6L2, DEPTOR, ZNF608, REPS2, TCEA2, NEO1, RUVBL1, ZXDC, IGSF10, BHLHE22, ERICH1, SIRT5, TOMM20, CPNE5, GDPD5, AGT, SLCO3A1, CYP2B6, SENP2, HPN, MARK1, CAPRIN2,
DPCD, NPHP1, B4GALT4, PTPRM, UBA5, TNFSF12, KCNH2, CHCHD6, LFNG, DBN1, PIM1, NUDT16, ST6GAL1, PDE2A, EDN1, KRT16, MRPS18B, ADA, NTSR1, PFKFB3, PHLDB2, GSK3B, CPXM1, AGPAT4, DUOX2,
SLC27A1, AADAC, OPA1, GRB10, COL5A2, MYLK, FBXO2, DYRK3, SH2D2A, GJA1, VCAN, UMPS, HDAC10, EIF2A, ADGRL1, SLC23A2, ITGA7, FAM131A, POLR2H, GALNT10, PCNX2, CDKL5, CDKN1C, THRA, SPECC1,
LPP, SSTR1, ECM1, HIPK2, CTSB, CP, BAMBI, DPP4, TUBB2B, MLXIPL, MFNG, MAGEF1, MAOB, COL1A2, SRCIN1, PIK3R4, ADCY9, PCSK5, CA9, PRAP1, TPM2, SLC26A11, CCDC74B, TATDN3, RAB32,
SCARA3, SOX8, KBTBD11, VILL, MMP1, APOC1, ASPHD1, NAV1, IFT122, AHSG, PRKX, GAL3ST1, IGFBP5, PNKD, FXR1, RAC2, ABCA2, LIMK2, SEMA4C, SNTA1, VASN, NFATC1, PPP1R1B, ADRA2A, COL18A1,
HS6ST2, RPL24, DNAJB11, IL1RAP, KIF3C, CNBP, REEP6, CCDC50, ACAP2, EDA, CTSE, EIF3L, SERPINB9, PDGFRA, DNAJC13, QTRT2, KCTD12, POGLUT1, CITED4, EIF2S3, COL6A3, PURB, GPRC5B, CHRD, PROM2,
PARP1, NCF2, DNAH2, ROR1, FAM89A, THBS3, KCNQ1, ARHGEF10, INHBB, STEAP3, RPL12, CTSC, SEC62, LCK, GALNT6, KLF9, DNAJC19, ASMTL, GJC2, CAPN13, NDUFB5, MELTF, PANX2, SYT13, ATP7B,
FHL3, ROBO3, FNDC3B, VSIG1, PDE4A, KREMEN1, MYADM, ENAH, MCCC1, CMTM3, EVA1A, PROS1, INHBA, TESC, CDH3, CLU, GOLGB1, COBL, NR0B2, TCTN1, FAM43B, SPRR1A, PALM, RAB40B, SORBS1,
MCAM, RAB11FIP2, ACAD9, ZBTB20, TOMM70, ZNF148, PCCB, ITGA6, SENP7, DST, RAB43, SLCO4A1, FBXO25, RBMS3, DCBLD2, MMP10, KLF2, FDFT1, AEBP1, KCNN4, CLDND1
